Organism: Homo sapiens
Source: MSigDB 2026.2.Hs, GO biological process

Members (7):
- OPRK1 (opioid receptor kappa 1)
- DCANP1 (dendritic cell associated nuclear protein 1)
- NEUROG1 (neurogenin 1)
- TIFAB (TIFA inhibitor)
- FGF10 (fibroblast growth factor 10)
- AQP1 (aquaporin 1 (Colton blood group))
- PPP3CA (protein phosphatase 3 catalytic subunit alpha)

Gene list: GOBP_REGULATION_OF_SALIVA_SECRETION
regulation of saliva secretion
Exact source: GO:0046877
